GO term: positive regulation of miRNA-mediated gene silencing
Species: Macaca mulatta
Database: Gene Ontology annotations
Description: A process that activates or increases the frequency, rate or extent of gene silencing by a microRNA (miRNA).
Identifier: GO:2000637
Synonyms: positive regulation of gene silencing by miRNA; positive regulation of microRNA-mediated gene silencing
Parent terms: is a regulation of miRNA-mediated gene silencing; is a positive regulation of post-transcriptional gene silencing by RNA
Regulates: positively regulates miRNA-mediated post-transcriptional gene silencing
Child terms with annotated genes: positive regulation of miRNA processing (4)
Aspect: biological process
Evidence codes: IEA electronic annotation

Genes annotated directly: involved in, IEA (6):
FXR1, FMR1, ZFP36, PUM1, PUM2, TIAL1

Further genes annotated to more specific terms (4):
BMP4, DGCR8, TGFB1, TRUB1
